Organism: Homo sapiens
Source: DisGeNET, curated associations
Class: Neoplastic Process

Associated genes (173):
- CEBPA (CCAAT enhancer binding protein alpha): score 1.00; CGI, CLINGEN, CTD, GENOMICS_ENGLAND, UNIPROT; 21 papers
- FLT3: score 1.00; CGI, CTD, UNIPROT; 13 papers
- RUNX1: score 0.80; CGI, CTD, GENOMICS_ENGLAND; 4 papers
- DNMT3A: score 0.80; CGI, CTD, GENOMICS_ENGLAND; 0 papers
- ETV6: score 0.80; CGI, CTD, GENOMICS_ENGLAND; 1 papers
- GATA2: score 0.80; CGI, CTD, GENOMICS_ENGLAND; 4 papers
- JAK2: score 0.80; CGI, CTD, UNIPROT; 1 papers
- KIT: score 0.80; CGI, CTD, GENOMICS_ENGLAND; 0 papers
- PTPN11: score 0.80; CGI, CTD, UNIPROT; 1 papers
- IDH1: score 0.70; CGI, CTD; 2 papers
- IDH2: score 0.70; CGI, CTD; 2 papers
- KRAS: score 0.70; CGI, CTD; 0 papers
- NPM1: score 0.70; CGI, CTD; 5 papers
- NRAS: score 0.70; CGI, CTD; 1 papers
- TERT: score 0.70; CTD, GENOMICS_ENGLAND; 3 papers
- TP53: score 0.70; CGI; 0 papers
- WT1: score 0.70; CGI, CTD; 2 papers
- NSD1: score 0.70; CTD, GENOMICS_ENGLAND; 1 papers
- SBDS: score 0.62; CGI, GENOMICS_ENGLAND; 1 papers
- CREBBP: score 0.60; CGI; 0 papers
- KMT2A: score 0.60; CTD; 2 papers
- SPI1: score 0.60; CTD; 1 papers
- SETBP1: score 0.59; CGI, UNIPROT; 2 papers
- FANCA: score 0.53; CGI, GENOMICS_ENGLAND; 1 papers
- FANCC: score 0.52; CGI, GENOMICS_ENGLAND; 1 papers
- FANCD2: score 0.51; CGI, GENOMICS_ENGLAND; 1 papers
- FANCF: score 0.51; CGI, GENOMICS_ENGLAND; 1 papers
- FANCG (FA complementation group G): score 0.51; CGI, GENOMICS_ENGLAND; 1 papers
- CBFB: score 0.50; CTD; 2 papers
- CBL: score 0.50; CGI; 0 papers
- CSF3R: score 0.50; CGI; 0 papers
- MECOM: score 0.50; CTD; 1 papers
- FANCE: score 0.50; CGI, GENOMICS_ENGLAND; 1 papers
- GFI1: score 0.50; CTD; 1 papers
- HRAS: score 0.50; CGI; 0 papers
- MLF1: score 0.50; CTD; 0 papers
- MYH11 (myosin heavy chain 11): score 0.50; CTD; 2 papers
- NUP214: score 0.50; CTD; 0 papers
- MLLT10: score 0.50; CTD; 0 papers
- SF3B1: score 0.50; CGI; 0 papers
- TET2: score 0.50; UNIPROT; 0 papers
- PALB2: score 0.50; CGI, GENOMICS_ENGLAND; 1 papers
- BRIP1: score 0.50; CGI, GENOMICS_ENGLAND; 1 papers
- PICALM: score 0.49; CTD; 0 papers
- INPP4B: score 0.48; CTD; 1 papers
- U2AF1: score 0.47; CGI; 0 papers
- CTNNA1: score 0.45; CTD; 1 papers
- SEPTIN9: score 0.44; CTD; 1 papers
- JAK1: score 0.43; CGI; 0 papers
- NTRK3: score 0.43; CTD; 1 papers
- LPP: score 0.41; CTD; 0 papers
- CHIC2 (cysteine rich hydrophobic domain 2): score 0.41; CTD; 0 papers
- CHMP5: score 0.41; CTD; 1 papers
- BCL2: score 0.40; CTD; 1 papers
- RUNX1T1: score 0.40; CTD; 2 papers
- RUNX3: score 0.40; CTD; 1 papers
- CD33: score 0.40; CTD; 1 papers
- CD44: score 0.40; CTD; 1 papers
- CSF1R: score 0.40; CTD; 1 papers
- CSF2: score 0.40; CTD; 1 papers
- CSF3: score 0.40; CTD; 1 papers
- ERG: score 0.40; CTD; 1 papers
- FANCB: score 0.40; GENOMICS_ENGLAND; 1 papers
- H1-2: score 0.40; CTD; 1 papers
- HOXA9: score 0.40; CTD; 1 papers
- MYC: score 0.40; CTD; 1 papers
- NUP98: score 0.40; CTD; 1 papers
- RAD51: score 0.40; GENOMICS_ENGLAND; 1 papers
- SH3GL1: score 0.40; CTD; 0 papers
- STAT3: score 0.40; CTD; 1 papers
- SVIL: score 0.40; CTD; 1 papers
- TSC2: score 0.40; CTD; 1 papers
- PTPRT: score 0.40; UNIPROT; 0 papers
- BAALC (BAALC binder of MAP3K1 and KLF4): score 0.40; CTD; 1 papers
- TNFSF10: score 0.39; CTD; 1 papers
- FAS: score 0.38; CTD; 1 papers
- IRF1: score 0.38; GENOMICS_ENGLAND; 0 papers
- NF1: score 0.38; CTD; 2 papers
- KMT2C: score 0.38; CTD; 1 papers
- CDK6: score 0.37; CTD; 1 papers
- PIM2: score 0.37; CTD; 1 papers
- BCOR: score 0.37; CGI; 0 papers
- EP300: score 0.36; CGI; 0 papers
- PSIP1: score 0.36; CTD; 1 papers
- DAPK1: score 0.35; CTD; 1 papers
- FOXO1: score 0.35; CTD; 1 papers
- MN1: score 0.35; CTD; 1 papers
- PVR: score 0.35; CTD; 1 papers
- SETD2: score 0.35; UNIPROT; 2 papers
- EIF4EBP1: score 0.34; CTD; 1 papers
- EPHX1: score 0.34; CTD; 1 papers
- MET: score 0.34; CTD; 1 papers
- S100A8: score 0.34; CTD; 1 papers
- ARHGAP26: score 0.34; CGI; 0 papers
- BRCA1 (BRCA1 DNA repair associated): score 0.33; GENOMICS_ENGLAND; 1 papers
- CD9: score 0.33; CTD; 1 papers
- CUX1: score 0.33; CGI; 0 papers
- HGF: score 0.33; CTD; 1 papers
- HSPB1: score 0.33; CTD; 1 papers
- NOTCH2: score 0.33; CGI; 0 papers
- SPARC: score 0.33; CTD; 1 papers
- RASGRP1: score 0.33; CTD; 1 papers
- ASXL2: score 0.33; CTD; 1 papers
- MALAT1: score 0.33; CTD; 1 papers
- ADCY7: score 0.32; CTD; 1 papers
- ANXA2: score 0.32; CTD; 1 papers
- CCND2: score 0.32; CTD; 1 papers
- CNR2: score 0.32; CTD; 1 papers
- DHX15: score 0.32; CTD; 2 papers
- ERCC4: score 0.32; GENOMICS_ENGLAND; 1 papers
- LYL1: score 0.32; CTD; 1 papers
- POU4F1: score 0.32; CTD; 1 papers
- NECTIN2: score 0.32; CTD; 1 papers
- DLEU2: score 0.32; CTD; 1 papers
- ACSL6: score 0.32; GENOMICS_ENGLAND; 0 papers
- ZBTB7A: score 0.32; CTD; 1 papers
- ANXA5: score 0.31; CTD; 1 papers
- CBLB: score 0.31; CGI; 0 papers
- CEBPD: score 0.31; CTD; 1 papers
- CST3: score 0.31; CTD; 1 papers
- FHL2: score 0.31; CTD; 1 papers
- ID2: score 0.31; CTD; 1 papers
- RGS2: score 0.31; CTD; 1 papers
- S100A10: score 0.31; CTD; 1 papers
- EHD3: score 0.31; CTD; 1 papers
- FANCL: score 0.31; GENOMICS_ENGLAND; 1 papers
- SPRY4: score 0.31; CTD; 1 papers
- ANXA4: score 0.30; CTD; 1 papers
- ANXA6: score 0.30; CTD; 1 papers
- AQP9: score 0.30; CTD; 1 papers
- ATP1B1: score 0.30; CTD; 1 papers
- BLM: score 0.30; GENOMICS_ENGLAND; 1 papers
- CAPG: score 0.30; CTD; 1 papers
- CAPN2: score 0.30; CTD; 1 papers
- CASP7: score 0.30; CTD; 1 papers
- CTSH: score 0.30; CTD; 1 papers
- CTSZ: score 0.30; CTD; 1 papers
- GPR183: score 0.30; UNIPROT; 0 papers
- LPAR1: score 0.30; CTD; 1 papers
- ENO2: score 0.30; CTD; 1 papers
- GTF2I: score 0.30; CTD; 1 papers
- H1-0: score 0.30; CTD; 1 papers
- MX1: score 0.30; CTD; 1 papers
- PDE4B: score 0.30; CTD; 1 papers
- RAD21: score 0.30; CGI; 0 papers
- RAD51C: score 0.30; GENOMICS_ENGLAND; 1 papers
- SGK1 (serum/glucocorticoid regulated kinase 1): score 0.30; CTD; 1 papers
- TCEA2: score 0.30; CTD; 1 papers
- TRH: score 0.30; CTD; 1 papers
- TRIO: score 0.30; CTD; 1 papers
- TUBB2A: score 0.30; CTD; 1 papers
- XRCC2 (X-ray repair cross complementing 2): score 0.30; GENOMICS_ENGLAND; 1 papers
- PXDN: score 0.30; CTD; 1 papers
- ASMTL: score 0.30; CTD; 1 papers
- SYNGR1: score 0.30; CTD; 1 papers
- SH2B3: score 0.30; CGI; 0 papers
- IFI30: score 0.30; CTD; 1 papers
- MAD2L2: score 0.30; GENOMICS_ENGLAND; 1 papers
- GAS2L1: score 0.30; CTD; 1 papers
- EHMT2 (euchromatic histone lysine methyltransferase 2): score 0.30; CTD; 1 papers
- VSIG4: score 0.30; CTD; 1 papers
- CBLC: score 0.30; CGI; 0 papers
- UBE2T: score 0.30; GENOMICS_ENGLAND; 1 papers
- FXYD6: score 0.30; CTD; 1 papers
- FANCI: score 0.30; GENOMICS_ENGLAND; 1 papers
- ENAH: score 0.30; CTD; 1 papers
- FANCM: score 0.30; GENOMICS_ENGLAND; 1 papers
- BACH2: score 0.30; CTD; 1 papers
- CTC1: score 0.30; GENOMICS_ENGLAND; 1 papers
- VOPP1: score 0.30; CTD; 1 papers
- SLX4: score 0.30; GENOMICS_ENGLAND; 1 papers
- POLR2MP1: score 0.30; UNIPROT; 0 papers
- AGRN: score 0.30; CTD; 1 papers

Disease: Leukemia, Myelocytic, Acute
UMLS: C0023467
